# iron ion transmembrane transport

Organism: Escherichia coli K-12
Source: Gene Ontology annotations
Aspect: biological process
Evidence codes: IBA biological aspect of ancestor; IDA direct assay; IEA electronic annotation

A process in which an iron ion is transported from one side of a membrane to the other by means of some agent such as a transporter or pore.

Genes annotated directly (4):
- afuC (ABC transporter ATP-binding protein AfuC): involved in, IEA
- fhuE (ferric coprogen/ferric rhodotorulic acid outer membrane transporter): involved in, IEA
- fieF (Zn(2(+))/Fe(2(+))/Cd(2(+)) exporter): involved in, IDA PMID:15549269; IEA
- mntH (Mn(2(+)):H(+) symporter): involved in, IBA

Complexes and other annotated entities (8):
- Ferric-catecholate outer membrane transporter complex: involved in, IEA
- Ferric-citrate ABC transporter complex: involved in, IEA
- Ferric-citrate outer membrane transporter complex: involved in, IEA
- Ferric-coprogen outer membrane transporter complex: involved in, IEA
- Ferric-enterobactin ABC transporter complex: involved in, IEA
- Ferric-enterobactin outer membrane transporter complex: involved in, IEA
- Ferrichrome outer membrane transporter complex: involved in, IEA
- fiu outer membrane transporter complex: involved in, IEA

Further genes annotated to more specific terms (19):
ccmC, dppA, dppD, ccmB, mppA, fhuF, dppC, dppB, ccmD, cydD, feoB, ccmE, ccmA, dppF, cydC, fhuB, zupT, fhuC, fhuD

Identifier: GO:0034755
Synonyms: iron ion membrane transport; transmembrane iron transport
Parent terms: is a iron ion transport; is a monoatomic cation transmembrane transport
Child terms with annotated genes: heme transmembrane transport (13); iron ion import across plasma membrane (11)
